# Prostate carcinoma in situ

Organism: Homo sapiens
Source: Enrichr library Jensen DISEASES
Set type: genes associated with a disease
Resource: http://diseases.jensenlab.org/

Genes (10):
ALDOA, ALDOC, ARL5A, DYNLL1, GH2, GTF3A, LPP, SLURP1, SSBP3, TMPRSS15
